Phenotype: induction of host response: abnormal
Species: Candida albicans SC5314
Database: Candida Genome Database phenotype annotations
Description: The induction of host immune cell differentiation, cytokine secretion, cytokine transcriptional regulation or other related host responses to infection by or contact with a microbe.

Genes whose perturbation gives this phenotype (25):
- PMT1 (dolichyl-phosphate-mannose-protein mannosyltransferase): null, homozygous diploid, classical genetics PMID:21930756
- ENO1 (phosphopyruvate hydratase): reduction of function, homozygous diploid, classical genetics, mutant protein shows lower plasminogen binding and plasminogen activating abilities PMID:33115324
- DEF1 (Def1p): null, homozygous diploid, classical genetics, under Fg-urine simulated urinary tract conditions, induces lower concentrations of cytokines, especially CCL3 PMID:42475584
- CFL11 (Cfl11p): null, homozygous diploid, classical genetics, mutant induces less apoptosis in HaCaT skin keratinocytes PMID:41590450
- MNN4 (Mnn4p): null, homozygous diploid, classical genetics PMID:21930756
- HWP1 (adhesin factor HWP1): null, homozygous diploid, classical genetics, mutant shows loss of 5-lipoxygenase activation in HEK cells and neutrophils, but not in macrophages PMID:38233139
- ALS3 (adhesin ALS3): null, homozygous diploid, classical genetics, reduced phosphorylation of c-Met and EFGR and poorly endocytosed by oral epithelial cells PMID:37611070; null, homozygous diploid, classical genetics, exhibits a defect in both stimulating the release of IL-1beta and inducing macrophage death PMID:38724513; reduction of function, homozygous diploid, classical genetics, exhibits a defect in stimulating the release of IL-1beta PMID:38724513
- PHR2 (1,3-beta-glucanosyltransferase): null, homozygous diploid, classical genetics, mutant elicits enhanced TNFalpha response PMID:16652171
- HYR1 (Hyr1p): null, homozygous diploid, classical genetics, reduced phosphorylation of c-Met and EFGR and poorly endocytosed by oral epithelial cells PMID:37611070
- GPI7 (mannose-ethanolamine phosphotransferase): null, homozygous diploid, classical genetics, murine proinflammatory response is enhanced PMID:18403244
- ECM33 (Ecm33p): null, homozygous diploid, classical genetics, mutant elicits enhanced TNFalpha response PMID:18546157
- MIT1 (mannosylinositol phosphorylceramide synthase catalytic subunit): null, homozygous diploid, classical genetics PMID:21930756
- RPN4 (stress-regulated transcription factor): null, homozygous diploid, classical genetics, kills macrophages more slowly than WT PMID:37075064
- PMR1 (Ca(2+)/Mn(2+)-transporting P-type ATPase): null, homozygous diploid, classical genetics PMID:21930756
- HIR1 (Hir1p): null, homozygous diploid, classical genetics PMID:34289370
- ERG11 (sterol 14-demethylase): gain of function, homozygous diploid, classical genetics, altered cytokine expression pattern in two human cell lines PMID:36835379
- KRE5 (Kre5p): null, homozygous diploid, classical genetics, mutant elicits enhanced TNFalpha response PMID:16652171
- ECE1 (candidalysin): null, homozygous diploid, classical genetics, less efficiently cleared from mouse brains after IV infection PMID:37819761
- SSN8 (cyclin-dependent protein serine/threonine kinase regulator): null, homozygous diploid, classical genetics, mutant elicits enhanced TNFalpha response PMID:16652171
- SIR2 (Sir2p): null, homozygous diploid, classical genetics, mutant less able to evade macrophages PMID:38682948
- OCH1 (Och1p): null, homozygous diploid, classical genetics PMID:21930756
- RFX1 (Rfx1p): null, homozygous diploid, classical genetics, increase in the number of immune cell infiltrates PMID:38183361
- SAP2 (Sap2p): gain of function, homozygous diploid, classical genetics, creates an immunosuppressed cellular microenvironment, primarily through inhibition of complement sy PMID:37211685
- PMA1 (H(+)-exporting P2-type ATPase): null, homozygous diploid, classical genetics, mutant fails to stimulate maturation of dendritic cells and differentiation of TH17 cells both in vi PMID:39886799
- MKC1 (mitogen-activated serine/threonine-protein kinase): null, homozygous diploid, classical genetics, mutant cell wall extract causes greater induction of nitric oxide release from cultured RAW 264.7 ma PMID:16179009
